Relations of Homo sapiens PSMD9 in curated interaction databases, through Pathway Commons

PSMD9 interacts with ADAMTS1 (IntAct) [PMID 32814053]; ADRM1 (BioGRID) [PMID 27114451]; AHCYL1 (IntAct/BioGRID) [PMID 25416956]; AKT2 (IntAct/BioGRID) [PMID 26186194, 28514442, 33961781]; AMOTL2 (IntAct/BioGRID) [PMID 24255178]; ATG16L1 (BioGRID) [PMID 33961781]; BAG3 (BioGRID) [PMID 23824909]; BANP (IntAct/BioGRID) [PMID 25416956]; BAP1 (BioGRID) [PMID 35446349]; BMAL1 (IntAct/BioGRID) [PMID 27173435]; BRCA1 (BioGRID) [PMID 25184681]; CAVIN1 (IntAct/BioGRID) [PMID 27173435]; CCDC136 (IntAct/BioGRID) [PMID 25416956, 31515488]; CCDC40 (IntAct/BioGRID) [PMID 28514442]; CCDC93 (IntAct/BioGRID) [PMID 27173435]; CCHCR1 (IntAct/BioGRID) [PMID 27173435]; CCNF (BioGRID) [PMID 36114006]; CD2BP2 (BioGRID) [PMID 22939629]; CDK2 (BioGRID) [PMID 12684681]; CDK4 (BioGRID) [PMID 12684681]; CDV3 (BioGRID) [PMID 26344197]; CEP85L (IntAct/BioGRID) [PMID 32296183]; CHUK (BioGRID) [PMID 24720748]; CKS1B (BioGRID) [PMID 17409098]; CLEC16A (BioGRID) [PMID 36538041].
PSMD9 interacts with CLOCK (IntAct/BioGRID) [PMID 27173435]; CORO1A (BioGRID) [PMID 33961781]; CPLX1 (BioGRID) [PMID 22939629]; CSH1 (IntAct/BioGRID) [PMID 25009770]; CSH2 (BioGRID) [PMID 25009770]; CSK (BioGRID) [PMID 26344197]; CUL3 (BioGRID) [PMID 35563538]; DSTN (BioGRID) [PMID 22939629]; DZIP3 (IntAct/BioGRID) [PMID 27173435]; EFTUD2 (BioGRID) [PMID 28515276]; EIPR1 (IntAct/BioGRID) [PMID 27173435]; ELAVL1 (BioGRID) [PMID 19322201]; ELSPBP1 (BioGRID) [PMID 25009770]; ERI3 (IntAct/BioGRID) [PMID 28514442]; FOXA1 (BioGRID) [PMID 30572598]; GH1 (BioGRID) [PMID 31287951]; GIT2 (IntAct/BioGRID) [PMID 27173435]; GNPDA1 (BioGRID) [PMID 22863883]; GOLGA5 (IntAct/BioGRID) [PMID 27173435]; GRIPAP1 (IntAct/BioGRID) [PMID 27173435]; H2AZ1 (BioGRID) [PMID 22863883]; HAUS6 (IntAct/BioGRID) [PMID 27173435]; HMG20A (IntAct/BioGRID) [PMID 27173435]; HNRNPA1 (IntAct/BioGRID) [PMID 24720748, 25009770, 31287951]; HNRNPF (BioGRID) [PMID 22863883].
PSMD9 interacts with HNRNPH1 (BioGRID) [PMID 22863883]; IFIH1 (IntAct) [PMID 29251827]; IL6R (IntAct) [PMID 25009770]; ISYNA1 (BioGRID) [PMID 26344197]; KATNA1 (BioGRID) [PMID 35271311]; KDM1A (IntAct/BioGRID) [PMID 27173435]; KLKB1 (IntAct) [PMID 32814053]; KNSTRN (BioGRID) [PMID 35271311]; LPL (IntAct) [PMID 32814053]; LSM14B (BioGRID) [PMID 33961781]; MAP1LC3B (BioGRID) [PMID 33545068]; MAX (IntAct/BioGRID) [PMID 27173435]; MEOX2 (BioGRID) [PMID 32296183]; MGMT (BioGRID) [PMID 16226712]; NCKAP5L (IntAct/BioGRID) [PMID 27173435]; NCKIPSD (IntAct/BioGRID) [PMID 25416956, 31515488]; NPM1 (BioGRID) [PMID 34077860]; NUDCD2 (BioGRID) [PMID 22939629]; NUF2 (IntAct/BioGRID) [PMID 27173435]; OIP5 (IntAct/BioGRID) [PMID 27173435]; P4HB (BioGRID) [PMID 22863883]; PAAF1 (BioGRID) [PMID 35271311]; PABPC1 (BioGRID) [PMID 22863883]; PCF11 (BioGRID) [PMID 35271311]; PFKL (BioGRID) [PMID 22863883].
PSMD9 interacts with PHB1 (BioGRID) [PMID 27025967]; PHF21A (IntAct/BioGRID) [PMID 27173435]; PHLDB3 (IntAct/BioGRID) [PMID 27173435]; PKN3 (IntAct/BioGRID) [PMID 27173435]; PLEKHA4 (BioGRID) [PMID 31091453]; POC1A (BioGRID) [PMID 33961781]; PPP3CA (BioGRID) [PMID 26344197]; PRKN (BioGRID) [PMID 23503661, 35987950]; PROCR (IntAct) [PMID 25009770]; PSMA1 (BioGRID) [PMID 35831314]; PSMA2 (BioGRID) [PMID 35831314]; PSMA3 (BioGRID) [PMID 35831314]; PSMA4 (BioGRID) [PMID 35831314]; PSMA5 (BioGRID) [PMID 35831314]; PSMA6 (BioGRID) [PMID 35831314]; PSMA7 (BioGRID) [PMID 35831314]; PSMB1 (BioGRID) [PMID 35831314]; PSMB3 (BioGRID) [PMID 35831314]; PSMB4 (BioGRID) [PMID 24720748, 35831314]; PSMB6 (BioGRID) [PMID 35831314]; PSMB7 (BioGRID) [PMID 35831314]; PSMC1 (BioGRID) [PMID 35831314]; PSMC2 (BioGRID) [PMID 26344197, 28539385, 33961781, 35831314]; PSMC3 (IntAct/BioGRID) [PMID 19490896, 25416956, 26186194, 26344197, 28292943, 28514442 and 5 more]; PSMC4 (BioGRID) [PMID 26344197, 33961781, 35271311, 35831314].
PSMD9 interacts with PSMC5 (BioGRID) [PMID 26344197, 33961781, 35271311, 35831314]; PSMC6 (IntAct/BioGRID/HPRD) [PMID 16189514, 19490896, 21516116, 24720748, 25416956, 26186194 and 7 more]; PSMD1 (BioGRID) [PMID 26344197, 33961781, 35271311, 35831314]; PSMD10 (BioGRID) [PMID 33961781, 35831314]; PSMD11 (BioGRID) [PMID 26344197, 33961781, 35831314]; PSMD12 (BioGRID) [PMID 26344197, 33961781, 35271311, 35831314]; PSMD13 (BioGRID) [PMID 26344197, 33961781, 35831314]; PSMD14 (BioGRID) [PMID 26344197, 28539385, 28821611, 33961781, 35530310, 35831314]; PSMD2 (BioGRID) [PMID 26344197, 33961781, 35831314]; PSMD3 (BioGRID) [PMID 26344197, 33961781, 35271311, 35831314]; PSMD4 (BioGRID) [PMID 26344197, 27114451, 33961781, 35831314]; PSMD5 (BioGRID) [PMID 26344197, 35831314]; PSMD6 (BioGRID) [PMID 26344197, 33961781, 35271311, 35831314]; PSMD7 (BioGRID) [PMID 26344197, 33961781, 35831314]; PSMD8 (BioGRID) [PMID 26344197, 33961781, 35831314]; PSME1 (BioGRID) [PMID 35831314]; PSME2 (BioGRID) [PMID 35831314]; PYGL (BioGRID) [PMID 22863883]; QSOX2 (BioGRID) [PMID 35271311]; RABEP1 (IntAct/BioGRID) [PMID 27173435]; RABGAP1L (IntAct/BioGRID) [PMID 27173435]; RABGEF1 (IntAct/BioGRID) [PMID 27173435]; RAI14 (BioGRID) [PMID 33961781, 35271311]; RARA (BioGRID) [PMID 34077860]; RCOR1 (IntAct/BioGRID) [PMID 27173435].
PSMD9 interacts with RECQL4 (BioGRID) [PMID 29229926]; RIN3 (IntAct/BioGRID) [PMID 25814554]; RPL11 (BioGRID) [PMID 34077860]; RPL23 (BioGRID) [PMID 34077860]; RPL24 (BioGRID) [PMID 34077860]; RPL27 (BioGRID) [PMID 34077860]; RPRD1A (IntAct/BioGRID) [PMID 27173435]; RPS11 (BioGRID) [PMID 34077860]; RPS14 (IntAct/BioGRID) [PMID 25009770, 34077860]; RPS15 (BioGRID) [PMID 34077860]; RPS15A (BioGRID) [PMID 34077860]; RPS16 (BioGRID) [PMID 34077860]; RPS17 (BioGRID) [PMID 34077860]; RPS18 (BioGRID) [PMID 34077860]; RPS2 (BioGRID) [PMID 34077860]; RPS20 (BioGRID) [PMID 34077860]; RPS25 (BioGRID) [PMID 34077860]; RPS3 (BioGRID) [PMID 34077860]; RPS3A (BioGRID) [PMID 34077860]; RPS4X (BioGRID) [PMID 34077860]; RPS5 (BioGRID) [PMID 34077860]; S100A6 (BioGRID) [PMID 33961781]; SEM1 (IntAct/BioGRID) [PMID 24811749]; SKP2 (BioGRID) [PMID 17409098]; SLC45A4 (IntAct) [PMID 25009770].
PSMD9 interacts with SPC25 (BioGRID) [PMID 33961781]; TAF1 (BIND) [PMID 12808131]; TAGLN (IntAct) [PMID 32774160]; TCF3 (IntAct/HPRD) [PMID 10567574, 25009770]; TFPT (IntAct/BioGRID) [PMID 27173435]; THAP11 (IntAct/BioGRID) [PMID 27173435]; TLK2 (BioGRID) [PMID 35271311]; TMOD3 (BioGRID) [PMID 22863883]; TNIP2 (IntAct/BioGRID) [PMID 21988832]; TRAF2 (IntAct/BioGRID) [PMID 32296183]; TRIM14 (BioGRID) [PMID 29053956]; TRIM39 (IntAct/BioGRID) [PMID 21516116, 25416956]; TRIM42 (IntAct/BioGRID) [PMID 25416956]; TRIM67 (BioGRID) [PMID 36215168]; TUFT1 (IntAct/BioGRID) [PMID 27173435]; TWF2 (BioGRID) [PMID 22863883]; UBE2I (BioGRID) [PMID 22939629]; UPF2 (IntAct) [PMID 25009770]; VCAM1 (IntAct) [PMID 22623428]; VPS50 (IntAct/BioGRID) [PMID 27173435]; VPS51 (IntAct/BioGRID) [PMID 27173435]; VPS53 (IntAct/BioGRID) [PMID 27173435]; WWOX (BioGRID) [PMID 30619736]; XPNPEP1 (BioGRID) [PMID 22863883]; YEATS4 (IntAct/BioGRID) [PMID 27173435].
PSMD9 interacts with YY1 (BioGRID) [PMID 22440256]; ZRANB1 (BioGRID) [PMID 35944360].
PSMD9 is in a complex with PSMA1 (CORUM) [PMID 11676531]; PSMA2 (CORUM) [PMID 11676531]; PSMA3 (CORUM) [PMID 11676531]; PSMA4 (CORUM) [PMID 11676531]; PSMA5 (CORUM) [PMID 11676531]; PSMA6 (CORUM) [PMID 11676531]; PSMA7 (CORUM) [PMID 11676531]; PSMB1 (CORUM) [PMID 11676531]; PSMB2 (CORUM) [PMID 11676531]; PSMB3 (CORUM) [PMID 11676531]; PSMB4 (CORUM) [PMID 11676531]; PSMB5 (CORUM) [PMID 11676531]; PSMB6 (CORUM) [PMID 11676531]; PSMB7 (CORUM) [PMID 11676531]; PSMC1 (CORUM) [PMID 9148964, 11676531]; PSMC2 (CORUM) [PMID 9148964, 11676531]; PSMC3 (CORUM) [PMID 9148964, 11676531]; PSMC4 (CORUM) [PMID 9148964, 11676531]; PSMC5 (CORUM) [PMID 9148964, 11676531]; PSMC6 (CORUM) [PMID 9148964, 11676531]; PSMD1 (CORUM) [PMID 9148964, 11676531]; PSMD10 (CORUM) [PMID 9148964, 11676531]; PSMD11 (CORUM) [PMID 9148964, 11676531]; PSMD12 (CORUM) [PMID 9148964, 11676531]; PSMD13 (CORUM) [PMID 9148964, 11676531].
PSMD9 is in a complex with PSMD14 (CORUM) [PMID 9148964, 11676531]; PSMD2 (CORUM) [PMID 9148964, 11676531]; PSMD3 (CORUM) [PMID 9148964, 11676531]; PSMD4 (CORUM) [PMID 9148964, 11676531]; PSMD5 (CORUM) [PMID 9148964, 11676531]; PSMD6 (CORUM) [PMID 9148964, 11676531]; PSMD7 (CORUM) [PMID 9148964, 11676531]; PSMD8 (CORUM) [PMID 9148964, 11676531]; PSME1 (CORUM) [PMID 11676531]; PSME2 (CORUM) [PMID 11676531].